Organism: Caenorhabditis elegans
Source: Gene Ontology annotations
Aspect: biological process
Evidence codes: IBA biological aspect of ancestor; IEA electronic annotation

Genes annotated directly (2):
- unc-93 (Putative potassium channel regulatory protein unc-93): involved in, IBA
- pdfr-1 (Calcitonin receptor-like protein 1): involved in, IEA

Further genes annotated to more specific terms (88):
abtm-1, aco-1, amt-1, amt-2, amt-3, amt-4, atp-1, calm-1, catp-1, catp-2, catp-3, catp-4, catp-5, catp-6, catp-7, catp-8, ccdc-47, cdf-1, cisd-1, cnnm-1, cnnm-2, cnnm-3, cnnm-4, cnnm-5, crt-1,
csq-1, cutc-1, eat-6, emre-1, F22B5.10, frh-1, ftn-1, ftn-2, glrx-3, hizr-1, hop-1, iscu-1, K09A9.6, M02D8.3, mca-1, mca-2, mca-3, mcu-1, micu-1, micu-3, ncx-10, ncx-2, ncx-3, ncx-4, ncx-5,
ncx-6, ncx-7, ncx-8, ncx-9, nkb-1, nkb-2, nkb-3, ooc-3, pdzd-8, pmr-1, rhr-1, rhr-2, sca-1, sco-1, sel-12, slc-30A5, slc-30A9, smf-1, smf-2, smf-3, spe-4, spe-41, stim-1, T07A9.12, T12D8.10,
tag-65, trp-1, trp-2, unc-68, W01A8.8, Y39A1A.22, Y41E3.8, Y54F10AL.1, Y92H12A.5, zipt-13, zipt-17, zipt-7.1, zipt-7.2

GO term: inorganic ion homeostasis
Any process involved in the maintenance of an internal steady state of inorganic ions within an organism or cell.
Identifier: GO:0098771
Parent terms: is a chemical homeostasis
Child terms with annotated genes: intracellular iron ion homeostasis (13); intracellular zinc ion homeostasis (8); magnesium ion homeostasis (5); phosphate ion homeostasis (1); copper ion homeostasis (2); manganese ion homeostasis (3); calcium ion homeostasis (45); potassium ion homeostasis (9); sodium ion homeostasis (8); ammonium homeostasis (6)
